GO term: regulation of white fat cell proliferation
Species: Mus musculus
Database: Gene Ontology annotations
Description: Any process that modulates the frequency, rate or extent of white fat cell proliferation.
Identifier: GO:0070350
Synonyms: regulation of white adipocyte proliferation; regulation of white adipose cell proliferation
Parent terms: is a regulation of fat cell proliferation
Regulates: regulates white fat cell proliferation
Child terms with annotated genes: negative regulation of white fat cell proliferation (1); positive regulation of white fat cell proliferation (2)
Aspect: biological process
Evidence codes: IMP mutant phenotype

Genes annotated directly (1):
- Fto (FTO alpha-ketoglutarate dependent dioxygenase): involved in, IMP PMID:19234441

Further genes annotated to more specific terms (3):
Fgf10, Il4, Vstm2a
